CCDC89 (Homo sapiens): relations recorded in curated interaction databases

CCDC89 interacts with BMPR2 (HPRD) [PMID 15188402]; CEP44 (IntAct/BioGRID) [PMID 28514442, 33961781]; FAM50B (IntAct/BioGRID) [PMID 32296183]; FBLN1 (IntAct/BioGRID) [PMID 28514442]; FBXO28 (IntAct/BioGRID) [PMID 28514442, 33961781]; H1-5 (IntAct/BioGRID) [PMID 30021884]; H2BC9 (IntAct/BioGRID) [PMID 30021884]; KIF14 (IntAct/BioGRID) [PMID 28514442, 33961781]; KIF20B (IntAct/BioGRID) [PMID 28514442, 33961781]; KIFBP (IntAct/BioGRID) [PMID 28514442, 33961781]; KNSTRN (IntAct/BioGRID) [PMID 28514442, 33961781]; LRRC45 (IntAct/BioGRID) [PMID 32296183]; PIK3R3 (IntAct/BioGRID) [PMID 32296183]; RPS27A (IntAct/BioGRID) [PMID 28514442, 33961781]; SLMAP (IntAct/BioGRID) [PMID 28514442, 33961781]; SPAG5 (IntAct/BioGRID) [PMID 28514442, 33961781]; TSFM (IntAct/BioGRID) [PMID 32296183]; ZMYM6 (IntAct/BioGRID) [PMID 28514442, 33961781].